Barrett's esophagus
Homo sapiens, DISEASES (Jensen lab), experiments channel; confidence from 1 to 5

An esophageal disease characterized by a change of normal esophageal squamous epithelium to a columnar and intestinal-type epithelium.

Identifier: DOID:9206
Synonyms: Barrett's esophagus with esophagitis; Barrett's oesophagus; Barrett's Syndrome; Barrett's ulcer of esophagus; Barrett epithelium; Barrett esophagus
Parent terms: is a esophageal disease; is a Digestive System Abnormalities

Genes annotated directly: confidence 1, TIGA (31):
- AQP9 (aquaporin 9)
- ASS1 (argininosuccinate synthase 1)
- BARX1 (BARX homeobox 1)
- BLK (BLK proto-oncogene, Src family tyrosine kinase)
- CEP72 (centrosomal protein 72)
- CFTR (CF transmembrane conductance regulator)
- CTTNBP2 (cortactin binding protein 2)
- ETAA1 (ETAA1 activator of ATR kinase)
- GAP43 (growth associated protein 43)
- GATA4 (GATA binding protein 4)
- HMCN2 (hemicentin 2)
- KHDRBS2 (KH RNA binding domain containing, signal transduction associated 2)
- MAS1L (MAS1 proto-oncogene like, G protein-coupled receptor)
- MSRA (methionine sulfoxide reductase A)
- NCBP1 (nuclear cap binding protein subunit 1)
- NCS1 (neuronal calcium sensor 1)
- OR10C1 (olfactory receptor family 10 subfamily C member 1)
- OR11A1 (olfactory receptor family 11 subfamily A member 1)
- OR12D2 (olfactory receptor family 12 subfamily D member 2)
- OR12D3 (olfactory receptor family 12 subfamily D member 3)
- OR14J1 (olfactory receptor family 14 subfamily J member 1)
- OR2H1 (olfactory receptor family 2 subfamily H member 1)
- OR5V1 (olfactory receptor family 5 subfamily V member 1)
- PLCL1 (phospholipase C like 1 (inactive))
- PTPDC1 (protein tyrosine phosphatase domain containing 1)
- SLC9A3 (solute carrier family 9 member A3)
- TDRD7 (tudor domain containing 7)
- TMOD1 (tropomodulin 1)
- TPPP (tubulin polymerization promoting protein)
- TSTD2 (thiosulfate sulfurtransferase like domain containing 2)
- ZDHHC11B (zDHHC palmitoyltransferase 11B (putative))

Genes annotated directly: confidence 2, TIGA (11):
- CRLF1 (cytokine receptor like factor 1)
- CRTC1 (CREB regulated transcription coactivator 1)
- FOXP1 (forkhead box P1)
- HS1BP3 (HCLS1 binding protein 3)
- TMEM59L (transmembrane protein 59 like)
- KLHL26 (kelch like family member 26)
- LDAH (lipid droplet associated hydrolase)
- ALDH1A2 (aldehyde dehydrogenase 1 family member A2)
- POLR2M (RNA polymerase II subunit M)
- COMP (cartilage oligomeric matrix protein)
- GDF7 (growth differentiation factor 7)
